# nicotine pharmacokinetics pathway

Organism: Rattus norvegicus
Source: Rat Genome Database Pathway Ontology annotations
Evidence codes: ISO sequence orthology

The pathway of processing - absorption, distribution, metabolism or elimination - of nicotine, an agonist of nicotinic acetylcholine receptors. Genetic variations can result in changes in the availability of the drug.

Genes annotated directly: ISO from SMPDB (8):
- Aox1 (aldehyde oxidase 1)
- Chrna3 (cholinergic receptor nicotinic alpha 3 subunit)
- Chrna4 (cholinergic receptor nicotinic alpha 4 subunit)
- Chrnb2 (cholinergic receptor nicotinic beta 2 subunit)
- Cyp2b3 (cytochrome P450, family 2, subfamily b, polypeptide 3)
- Fmo3 (flavin containing dimethylaniline monoxygenase 3)
- Ugt1a5 (UDP glucuronosyltransferase family 1 member A5)
- Ugt1a9 (UDP glucuronosyltransferase family 1 member A9)

Identifier: PW:0001449
Parent terms: is a nicotine drug pathway
